Bilateral tonic-clonic seizure (part 2 of 2)
Homo sapiens, Human Phenotype Ontology gene annotations

A bilateral tonic-clonic seizure is a seizure defined by a tonic (bilateral increased tone, lasting seconds to minutes) and then a clonic (bilateral sustained rhythmic jerking) phase.

Identifier: HP:0002069
Synonyms: Bilateral convulsive seizures; Generalised convulsion; Generalised tonic-clonic seizure (without specification of onset); Generalized convulsion; Generalized tonic-clonic seizure (without specification of onset); Grand mal
Parent terms: is a Seizure
Child terms with annotated genes: Bilateral tonic-clonic seizure on awakening (3); Bilateral tonic-clonic seizure with focal onset (59); Bilateral tonic-clonic seizure with generalized onset (76); Convulsive status epilepticus (9)

Genes with this phenotype in their diseases, continued:
- DPH5: neurodevelopmental disorder with short stature, prominent forehead, and feeding difficulties (OMIM:620070, 2/5)
- KCNN2 (potassium calcium-activated channel subfamily N member 2): neurodevelopmental disorder with or without variable movement or behavioral abnormalities (OMIM:619725, 2/10)
- GYS1: glycogen storage disease due to muscle and heart glycogen synthase deficiency (OMIM:611556, 1/1)
- AHDC1: AHDC1-related intellectual disability - obstructive sleep apnea - mild dysmorphism syndrome (OMIM:615829, 1/1)
- MT-TW: Mitochondrial DNA-associated Leigh syndrome (ORPHA:255210, frequent); MELAS (ORPHA:550, frequent); MELAS syndrome (OMIM:540000)
- PYCR2: PYCR2-related microcephaly-progressive leukoencephalopathy (ORPHA:481152, occasional)
- MT-TF: MELAS (ORPHA:550, frequent); MELAS syndrome (OMIM:540000)
- HEXB: Sandhoff disease, infantile form (ORPHA:309155, frequent); Sandhoff disease (OMIM:268800, 2/5)
- CNTNAP2: cortical dysplasia-focal epilepsy syndrome (OMIM:610042, 12/12)
- NPRL2: Familial focal epilepsy with variable foci (ORPHA:98820, frequent)
- FA2H: Fatty acid hydroxylase-associated neurodegeneration (ORPHA:329308, frequent)
- PPIL1: pontocerebellar hypoplasia, type 14 (OMIM:619301, 2/9)
- PIGV: Hyperphosphatasia-intellectual disability syndrome (ORPHA:247262, frequent)
- NAA10: Ogden syndrome (OMIM:300855, 1/8)
- CPA6: Genetic epilepsy with febrile seizure plus (ORPHA:36387, occasional); familial temporal lobe epilepsy 5 (OMIM:614417, 1/4); febrile seizures, familial, 11 (OMIM:614418)
- MT-ND3 (mitochondrially encoded NADH dehydrogenase 3): Mitochondrial DNA-associated Leigh syndrome (ORPHA:255210, frequent)
- RHOBTB2: Early infantile developmental and epileptic encephalopathy (ORPHA:1934, occasional); Alternating hemiplegia of childhood (ORPHA:2131, occasional)
- RNU2-2: developmental and epileptic encephalopathy 119 (OMIM:621304, 8/16)
- KCNQ3 (potassium voltage-gated channel subfamily Q member 3): Self-limited infantile epilepsy (ORPHA:306, occasional)
- ADGRV1: Genetic epilepsy with febrile seizure plus (ORPHA:36387, occasional); febrile seizures, familial, 4 (OMIM:604352)
- GABRB3: Childhood absence epilepsy (ORPHA:64280, occasional); developmental and epileptic encephalopathy, 43 (OMIM:617113, 3/4); Lennox-Gastaut syndrome (ORPHA:2382, frequent)
- AFF3 (ALF transcription elongation factor 3): KINSSHIP syndrome (OMIM:619297, 9/18)
- JRK: Childhood absence epilepsy (ORPHA:64280, occasional)
- GABRA3: epilepsy, X-linked 2, with or without impaired intellectual development and dysmorphic features (OMIM:301091, 8/22)
- FBXO28: developmental and epileptic encephalopathy 100 (OMIM:619777, 3/9)
- STARD7: epilepsy, familial adult myoclonic, 2 (OMIM:607876, 118/229)
- ACO2: infantile cerebellar-retinal degeneration (OMIM:614559, 6/8)
- GRIA2: neurodevelopmental disorder with language impairment and behavioral abnormalities (OMIM:618917, 7/28)
- CHD2 (chromodomain helicase DNA binding protein 2): developmental and epileptic encephalopathy 94 (OMIM:615369, 5/6); Lennox-Gastaut syndrome (ORPHA:2382, frequent)
- ROGDI: amelocerebrohypohidrotic syndrome (OMIM:226750, 1/4)
- SLC1A2: developmental and epileptic encephalopathy, 41 (OMIM:617105, 1/3)
- PIGS: glycosylphosphatidylinositol biosynthesis defect 18 (OMIM:618143, 4/6)
- CRADD: intellectual developmental disorder, autosomal recessive 34, with variant lissencephaly (OMIM:614499, 1/13)
- ATP1A3: developmental and epileptic encephalopathy 99 (OMIM:619606, 2/16); Alternating hemiplegia of childhood (ORPHA:2131, occasional)
- PRPS1: X-linked intellectual disability-limb spasticity-retinal dystrophy-arginine vasopressin deficiency (ORPHA:423479, frequent)
- AFG2A: Microcephaly-intellectual disability-sensorineural hearing loss-epilepsy-abnormal muscle tone syndrome (ORPHA:457351, frequent)
- NEUROD2: Early infantile developmental and epileptic encephalopathy (ORPHA:1934, occasional)
- TMEM94: intellectual developmental disorder with cardiac defects and dysmorphic facies (OMIM:618316, 1/10)
- GALT: classic galactosemia (OMIM:230400, 1/1)
- GABBR2 (gamma-aminobutyric acid type B receptor subunit 2): developmental and epileptic encephalopathy, 59 (OMIM:617904, 1/2)
- CFAP20: retinitis pigmentosa 107 (OMIM:621587, 1/5)
- WDR26: Intellectual disability-seizures-abnormal gait-facial dysmorphism syndrome (ORPHA:513456, frequent)
- TBCD: Early-onset progressive diffuse brain atrophy-microcephaly-muscle weakness-optic atrophy syndrome (ORPHA:496641, frequent); early-onset progressive diffuse brain atrophy-microcephaly-muscle weakness-optic atrophy syndrome (OMIM:617193, 2/8)
- MT-TS2: MELAS (ORPHA:550, frequent); MELAS syndrome (OMIM:540000)
- HID1: developmental and epileptic encephalopathy 105 with hypopituitarism (OMIM:619983, 6/7)
- PIGW: Hyperphosphatasia-intellectual disability syndrome (ORPHA:247262, frequent)
- ACY1: aminoacylase 1 deficiency (OMIM:609924, 1/1)
- CTSF: neuronal ceroid lipofuscinosis 13 (OMIM:615362, 3/4)
- PIGH (phosphatidylinositol glycan anchor biosynthesis class H): glycosylphosphatidylinositol biosynthesis defect 17 (OMIM:618010, 1/2)
- HACE1: Spastic paraplegia-severe developmental delay-epilepsy syndrome (ORPHA:464282, occasional)
- SQSTM1: Behavioral variant of frontotemporal dementia (ORPHA:275864, occasional)
- BCKDK: branched-chain keto acid dehydrogenase kinase deficiency (OMIM:614923, 4/19)
- PSAP: Encephalopathy due to prosaposin deficiency (ORPHA:139406, very frequent)
- GAMT: Guanidinoacetate methyltransferase deficiency (ORPHA:382, occasional); guanidinoacetate methyltransferase deficiency (OMIM:612736, 1/5)
- D2HGDH: D-2-hydroxyglutaric aciduria 1 (OMIM:600721, 2/2)
- GRN: Behavioral variant of frontotemporal dementia (ORPHA:275864, occasional)
- RNF13: RNF13-related severe early-onset epileptic encephalopathy (ORPHA:544503, occasional)
- DOHH: neurodevelopmental disorder with microcephaly, cerebral atrophy, and visual impairment (OMIM:620066, 1/5)
- PPP2R5C: Houge-Janssens syndrome 4 (OMIM:621185, 2/14)
- FZR1: developmental and epileptic encephalopathy 109 (OMIM:620145, 3/4)
- PIGF (phosphatidylinositol glycan anchor biosynthesis class F): onychodystrophy, osteodystrophy, impaired intellectual development, and seizures syndrome (OMIM:619356, 1/2)
- SLC6A11 (solute carrier family 6 member 11): Proximal 3p25.3 microdeletion syndrome (ORPHA:435638, occasional)
- NHLRC1: Lafora disease 2 (OMIM:620681, 19/22); Lafora disease (ORPHA:501, occasional)
- YEATS2: epilepsy, familial adult myoclonic, 4 (OMIM:615127)
- DHDDS: developmental delay and seizures with or without movement abnormalities (OMIM:617836, 3/8)
- SLC1A3: Alternating hemiplegia of childhood (ORPHA:2131, occasional)
- TBC1D24: DOORS syndrome (ORPHA:79500, frequent); Epilepsy of infancy with migrating focal seizures (ORPHA:293181, frequent); Rolandic epilepsy-paroxysmal exercise-induced dystonia-writer's cramp syndrome (OMIM:608105, 1/6); 2 more
- PPP3CA: developmental and epileptic encephalopathy 91 (OMIM:617711, 1/6)
- MT-CO3: MELAS (ORPHA:550, frequent); MELAS syndrome (OMIM:540000)
- TSFM (Ts translation elongation factor, mitochondrial): fatal mitochondrial disease due to combined oxidative phosphorylation defect type 3 (OMIM:610505, 1/2)
- LAMC3: occipital pachygyria and polymicrogyria (OMIM:614115, 3/3)
- KCNC2: developmental and epileptic encephalopathy 103 (OMIM:619913, 4/8)
- ZNF142: neurodevelopmental disorder with impaired speech and hyperkinetic movements (OMIM:618425, 5/7)
- ATP6AP2: X-linked intellectual disability, Hedera type (ORPHA:93952, very frequent); intellectual developmental disorder, X-linked, syndromic, Hedera type (OMIM:300423, 1/2)
- SETD1A: epilepsy, early-onset, with or without developmental delay (OMIM:618832, 4/4)
- SUOX: isolated sulfite oxidase deficiency (OMIM:272300, 1/1)
- COXFA4: mitochondrial complex IV deficiency, nuclear type 21 (OMIM:619065, 1/4)
- CSTB: Unverricht-Lundborg syndrome (OMIM:254800, 31/32)
- HHAT: chondrodysplasia-pseudohermaphroditism syndrome (OMIM:600092, 1/2)
- KCNJ11: Isolated permanent neonatal diabetes mellitus (ORPHA:99885, frequent); diabetes mellitus, permanent neonatal 2 (OMIM:618856, 1/13)
- CTLA4: Autoimmune lymphoproliferative syndrome due to CTLA4 haploinsuffiency (ORPHA:436159, very rare)
- GLI2: postaxial polydactyly-anterior pituitary anomalies-facial dysmorphism syndrome (OMIM:615849, 1/1)
- INS: Isolated permanent neonatal diabetes mellitus (ORPHA:99885, frequent)
- SLC2A1 (solute carrier family 2 member 1): Paroxysmal dystonic choreathetosis with episodic ataxia and spasticity (ORPHA:53583, very rare); epilepsy, idiopathic generalized, susceptibility to, 12 (OMIM:614847); Alternating hemiplegia of childhood (ORPHA:2131, occasional)
- GABRA1: Childhood absence epilepsy (ORPHA:64280, occasional)
- FAR1: spastic paraparesis-cataracts-speech delay syndrome (OMIM:619338, 6/12)
- ALDH7A1: pyridoxine-dependent epilepsy caused by ALDH7A1 mutant (OMIM:266100, 6/6)
- CABP4 (calcium binding protein 4): Sleep-related hypermotor epilepsy (ORPHA:98784, very rare)
- GABRG2: Childhood absence epilepsy (ORPHA:64280, occasional); developmental and epileptic encephalopathy, 74 (OMIM:618396, 3/8); Genetic epilepsy with febrile seizure plus (ORPHA:36387, occasional); 1 more
- CRH: Sleep-related hypermotor epilepsy (ORPHA:98784, very rare)
- KDM6B: neurodevelopmental disorder with coarse facies and mild distal skeletal abnormalities (OMIM:618505, 1/9)
- SETD1B: intellectual developmental disorder with seizures and language delay (OMIM:619000, 1/2)
- GCK: Isolated permanent neonatal diabetes mellitus (ORPHA:99885, frequent)
- PGBD5: neurodevelopmental disorder with seizures, hypotonia, and variable spasticity (OMIM:621482, 1/1)
- MT-TV (mitochondrially encoded tRNA valine): Mitochondrial DNA-associated Leigh syndrome (ORPHA:255210, frequent); MELAS syndrome (OMIM:540000)
- NSD1: Sotos syndrome (ORPHA:821, occasional)
- DHX16: neuromuscular disease and ocular or auditory anomalies with or without seizures (OMIM:618733, 1/4)
- CDKL5 (cyclin dependent kinase like 5): Early infantile developmental and epileptic encephalopathy (ORPHA:1934, occasional); CDKL5-deficiency disorder (ORPHA:505652, frequent)
- HCN2: familial febrile seizures 2 (OMIM:602477)
- SCN1A: generalized epilepsy with febrile seizures plus, type 2 (OMIM:604403); developmental and epileptic encephalopathy 6B (OMIM:619317, 9/9); Epilepsy of infancy with migrating focal seizures (ORPHA:293181, frequent); 3 more
- CLN8 (CLN8 transmembrane ER and ERGIC protein): neuronal ceroid lipofuscinosis 8 northern epilepsy variant (OMIM:610003)
- MT-TL1: Mitochondrial DNA-associated Leigh syndrome (ORPHA:255210, frequent); MELAS (ORPHA:550, frequent); MELAS syndrome (OMIM:540000)
- TRIM8: focal segmental glomerulosclerosis and neurodevelopmental syndrome (OMIM:619428, 3/5); Early infantile developmental and epileptic encephalopathy (ORPHA:1934, occasional)
- ABCC8: Isolated permanent neonatal diabetes mellitus (ORPHA:99885, frequent)
- KPTN: macrocephaly-developmental delay syndrome (OMIM:615637, 3/9)
- SLC12A5: epilepsy, idiopathic generalized, susceptibility to, 14 (OMIM:616685, 6/9); Epilepsy of infancy with migrating focal seizures (ORPHA:293181, frequent)
- LGI1: Epilepsy with auditory features (ORPHA:101046, very rare); Early infantile developmental and epileptic encephalopathy (ORPHA:1934, occasional); epilepsy, familial temporal lobe, 1 (OMIM:600512, 12/12)
- CACNA1E: Early infantile developmental and epileptic encephalopathy (ORPHA:1934, occasional)
- KCNT1: Sleep-related hypermotor epilepsy (ORPHA:98784, very rare); Epilepsy of infancy with migrating focal seizures (ORPHA:293181, frequent)
- MT-TK: Mitochondrial DNA-associated Leigh syndrome (ORPHA:255210, frequent); MELAS syndrome (OMIM:540000)
- KCNK4: facial dysmorphism, hypertrichosis, epilepsy, intellectual/developmental delay, and gingival overgrowth syndrome (OMIM:618381, 1/3)
- NIPA1: Autosomal dominant spastic paraplegia type 6 (ORPHA:100988, frequent)
- BUB1B: mosaic variegated aneuploidy syndrome 1 (OMIM:257300)
- GRIN2A: Early-onset epileptic encephalopathy and intellectual disability due to GRIN2A mutation (ORPHA:289266, frequent); Developmental and epileptic encephalopathy with spike-wave activation in sleep (ORPHA:725, frequent); Landau-Kleffner syndrome (ORPHA:98818, occasional); 1 more
- UFSP2: developmental and epileptic encephalopathy 106 (OMIM:620028, 2/8)
- ATRX: alpha-thalassemia/impaired intellectual development syndrome, X-linked (OMIM:301040, 1/1)
- CLCN4: CLCN4-related X-linked intellectual disability syndrome (ORPHA:485350, occasional)
- LNPK: neurodevelopmental disorder with epilepsy and hypoplasia of the corpus callosum (OMIM:618090, 1/3)
- SV2A: developmental and epileptic encephalopathy 113 (OMIM:620772, 1/2)
- GRIA3: X-linked intellectual disability due to GRIA3 mutations (ORPHA:364028, occasional)
- TRPM3: neurodevelopmental disorder with hypotonia, dysmorphic facies, and skeletal anomalies, with or without seizures (OMIM:620224, 2/7)
- ZNF526: Dentici-Novelli neurodevelopmental syndrome (OMIM:619877, 1/5)
- CERS1: progressive myoclonic epilepsy type 8 (OMIM:616230, 5/5)
- TP53: bone marrow failure syndrome 5 (OMIM:618165, 1/2)
- ALDH5A1: Succinic semialdehyde dehydrogenase deficiency (ORPHA:22, frequent); succinic semialdehyde dehydrogenase deficiency (OMIM:271980)
- SLC32A1: developmental and epileptic encephalopathy 114 (OMIM:620774, 3/4); Early infantile developmental and epileptic encephalopathy (ORPHA:1934, occasional); Genetic epilepsy with febrile seizure plus (ORPHA:36387, occasional)
- AGO1: neurodevelopmental disorder with language delay and behavioral abnormalities, with or without seizures (OMIM:620292, 1/1)
- CARS2: combined oxidative phosphorylation defect type 27 (OMIM:616672, 2/2)
- MT-ND1: Mitochondrial DNA-associated Leigh syndrome (ORPHA:255210, frequent); MELAS (ORPHA:550, frequent); MELAS syndrome (OMIM:540000)
- PGAP3: Hyperphosphatasia-intellectual disability syndrome (ORPHA:247262, frequent); hyperphosphatasia with impaired intellectual development syndrome 4 (OMIM:615716, 3/4)
- MT-ND5: Mitochondrial DNA-associated Leigh syndrome (ORPHA:255210, frequent); MELAS (ORPHA:550, frequent); MELAS syndrome (OMIM:540000)
- FBXO22: Tayoun-Maawali syndrome (OMIM:621184, 1/1)
- MT-TH (mitochondrially encoded tRNA histidine): MELAS (ORPHA:550, frequent); MELAS syndrome (OMIM:540000)
- TRAPPC11: TRAPPC11-related limb-girdle muscular dystrophy R18 (ORPHA:369840, occasional)
- GNAI1 (G protein subunit alpha i1): neurodevelopmental disorder with hypotonia, impaired speech, and behavioral abnormalities (OMIM:619854, 5/23)
- TMEM63B: developmental and epileptic encephalopathy 118 (OMIM:621250, 4/4)
- TXN2: Combined oxidative phosphorylation defect type 29 (ORPHA:478029, very frequent)
- UBE3A: Angelman syndrome due to paternal uniparental disomy of chromosome 15 (ORPHA:98795, occasional)
- GPT2: glutamate pyruvate transaminase 2 deficiency (OMIM:616281, 1/3)
- SARS1 (seryl-tRNA synthetase 1): neurodevelopmental disorder with microcephaly, ataxia, and seizures (OMIM:617709, 4/4)
- TUBA1A: lissencephaly due to TUBA1A mutation (OMIM:611603, 2/5); Lissencephaly due to TUBA1A mutation (ORPHA:171680, frequent)
- CASR: epilepsy, idiopathic generalized, susceptibility to, 8 (OMIM:612899, 4/9)
- KCNC1: progressive myoclonic epilepsy type 7 (OMIM:616187, 15/15)
- NOTCH3: autosomal recessive cerebral arteriopathy with subcortical infarcts and leukoencephalopathy 1 (OMIM:621295, 2/4)
- RELN: Epilepsy with auditory features (ORPHA:101046, very rare); epilepsy, familial temporal lobe, 1 (OMIM:600512, 12/12)
- PIGO: Hyperphosphatasia-intellectual disability syndrome (ORPHA:247262, frequent)
- SLC25A19: Amish lethal microcephaly (ORPHA:99742, occasional)
- DPYSL5: Ritscher-Schinzel syndrome 4 (OMIM:619435, 1/8)
- VCP: Behavioral variant of frontotemporal dementia (ORPHA:275864, occasional)
- FRRS1L: developmental and epileptic encephalopathy, 37 (OMIM:616981, 1/8)
- OGDH: oxoglutaricaciduria (OMIM:203740, 1/2)
- CASK (calcium/calmodulin dependent serine protein kinase): Early infantile developmental and epileptic encephalopathy (ORPHA:1934, occasional)
- AP3D1: Hermansky-Pudlak syndrome 10 (OMIM:617050, 1/1)
- CHRNA4: Sleep-related hypermotor epilepsy (ORPHA:98784, very rare)
- NDUFS4: mitochondrial complex I deficiency, nuclear type 1 (OMIM:252010, 1/1)
- SLC6A1: Proximal 3p25.3 microdeletion syndrome (ORPHA:435638, occasional)
- CLPB: 3-methylglutaconic aciduria type 7a (OMIM:619835, 1/6)
- CNKSR2 (connector enhancer of kinase suppressor of Ras 2): intellectual developmental disorder, X-linked, syndromic, Houge type (OMIM:301008, 2/2)
- ALDH3A2: Sjögren-Larsson syndrome (ORPHA:816, frequent)
- NEXMIF: X-linked intellectual disability, Cantagrel type (OMIM:300912, 3/8)
- ACADVL: very long chain acyl-CoA dehydrogenase deficiency (OMIM:201475, 1/3)
- NUS1: congenital disorder of glycosylation, type Iaa (OMIM:617082, 2/2); intellectual developmental disorder, autosomal dominant 55, with seizures (OMIM:617831, 2/3)
- TANGO2: Recurrent metabolic encephalomyopathic crises-rhabdomyolysis-cardiac arrhythmia-intellectual disability syndrome (ORPHA:480864, occasional)
- ATP6V0A1: developmental and epileptic encephalopathy 104 (OMIM:619970, 1/2)
- RAB18: Warburg micro syndrome 3 (OMIM:614222, 3/12)
- CHRNA2: Sleep-related hypermotor epilepsy (ORPHA:98784, very rare)
- PGAP1: intellectual disability, autosomal recessive 42 (OMIM:615802, 1/2)
- CRNKL1: progressive microcephaly with simplified gyral pattern and cerebellar hypoplasia (OMIM:621436, 2/2)
- SIK1: developmental and epileptic encephalopathy, 30 (OMIM:616341); Early infantile developmental and epileptic encephalopathy (ORPHA:1934, occasional)
- SLC7A6OS: epilepsy, progressive myoclonic, 12 (OMIM:619191, 5/6)
- DOLK: DK1-CDG (ORPHA:91131, occasional)
- PIGG: Early-onset epilepsy-intellectual disability-brain anomalies syndrome (ORPHA:488635, occasional)
- FGF13: Genetic epilepsy with febrile seizure plus (ORPHA:36387, occasional); developmental and epileptic encephalopathy, 90 (OMIM:301058, 4/7)
- GRIK2: neurodevelopmental disorder with impaired language and ataxia and with or without seizures (OMIM:619580, 1/11)
- MTHFR: Homocystinuria due to methylene tetrahydrofolate reductase deficiency (ORPHA:395, occasional)
- SEL1L (SEL1L adaptor subunit of SYVN1 ubiquitin ligase): progressive ataxia absent speech neurodevelopmental disorder with poor growth and dysmorphic facies (OMIM:621067, 2/2)
- KCNH5: developmental and epileptic encephalopathy 112 (OMIM:620537, 13/13)
- TMEM106B: Behavioral variant of frontotemporal dementia (ORPHA:275864, occasional)
- KCNMA1 (potassium calcium-activated channel subfamily M alpha 1): Generalized epilepsy-paroxysmal dyskinesia syndrome (ORPHA:79137, occasional)
- CERT1 (ceramide transporter 1): intellectual disability, autosomal dominant 34 (OMIM:616351, 2/3)
- DNM1: developmental and epileptic encephalopathy, 31A (OMIM:616346, 2/5); Lennox-Gastaut syndrome (ORPHA:2382, frequent)
- NUP214: encephalopathy, acute, infection-induced, susceptibility to, 9 (OMIM:618426, 1/3)
- LGI4: arthrogryposis multiplex congenita 1, neurogenic, with myelin defect (OMIM:617468, 1/1)
- WAC: Facial dysmorphism-developmental delay-behavioral abnormalities syndrome due to WAC point mutation (ORPHA:466950, occasional)

Genes in whose patients this phenotype was looked for and not seen (3):
- KCNQ3 : seizures, benign familial neonatal, 2 (OMIM:121201, 0/15)
- CAMK2A (calcium/calmodulin dependent protein kinase II alpha): intellectual developmental disorder, autosomal dominant 53 (OMIM:617798, 0/14)
- CHASERR (CHD2 adjacent suppressive regulatory RNA): neurodevelopmental disorder with dysmorphic facies, absent speech and ambulation, and brain abnormalities (OMIM:621012, 0/2)

Further genes annotated to more specific terms (55):
ZFHX3, COX8A, GTPBP2, KMT2D, TBCK, MED16, IREB2, ASAH1, VAMP2, ADAM22, TSEN54, TSEN15, MDGA2, TSEN34, EXOC8, SLC4A10, PURA, GAD1, ARID2, TMX2, CLCN2, FBXL4, TSEN2, COQ5, MSL2,
KDM6A, SRPX2, GTF3C3, NARS1, DDX59, MTFMT, PEX5, PTPMT1, SLC9A6, POGZ, ELFN1, GAL, ADGRG1, CTCF, VPS53, CRELD1, PDSS2, JKAMP, MOCS3, LAMB1, SZT2, GABRA5, MCCC1, SEPSECS, MAST3,
PPFIBP1, SLC22A5, PCYT2, INPP4A, PUS3
